# Abnormal Circulating Enzyme Level MP:0001570

Organism: Mus musculus
Source: Enrichr library MGI Mammalian Phenotype Level 4 2024
Set type: genes associated with a phenotype
Resource: http://www.informatics.jax.org/

Genes (23):
Abcb4, Acad8, Ank, Bpnt1, Chd7, Col18a1, Fech, Fndc5, Gga1, Gga3, Gnptab, Idua, Il10, Mdk, Mfng, Mir122, Ncor2, Ofcc1, Ptn, Tlr4, Tmbim1, Usp18, Wwox
